Phenotype: first basal wing cell
Species: Drosophila melanogaster
Database: FlyBase phenotype annotations (phenotypic class, or the anatomical structure affected)
Description: Wing cell (intervein) region proximal to the anterior cross-vein and bounded by longitudinal veins L3 and L4 (Ferris, 1950; Lindsley and Zimm, 1992).
Identifier: FBbt:00004781
Synonyms: basal radial cell; wing basal cell 1
Parent terms: is a basal wing cell

Genes whose perturbation gives this phenotype (3):
- fu (fused): fu<15>
- shf (shifted): shf<ov>
- kn (knot): kn<1> PMID:10654600; kn<SA1> PMID:10654600
